Transcription factor: PAX7 (paired box 7)
Species: Homo sapiens
Database: ChEA3 tissue library, lung
Content: genes co-expressed with the factor in samples of this tissue

Co-expressed genes (300):
RP1-161N10.1, CHGB, TENM1, SST, RP11-1072N2.4, PAGE2B, MTMR7, CLCNKA, AC127070.1, CALCA, HADHAP1, RP11-566K19.5, PCSK1, MTND2P26, RP11-351O2.2, CHFR, ASXL3, CTNND2, RP11-259G18.2, PCLO, SLC7A2, CCDC154, RP11-299H22.3, C12orf42, TFAP2D,
VGF, HNRNPA1P42, P2RX2, AC136616.3, GOLGA3, RP11-1023L17.1, COL22A1, COL25A1, RP11-359H3.4, FSTL4, SCN3A, GOLGA6L7, CELF3, RP11-577N1.2, SCIN, MRTFB, OR2T34, PLCB1, SLC22A23, SORBS2, RPL26P3, GOLGA6L5P, CALY, DNAJC19P8, RP11-1264N5.1,
CDC42BPA, HYDIN2, KIF26B, ITPR2, MSLNL, AKR7L, NBPF22P, PRUNE2, PAGE2, LGI2, OR2T11, OR52E7P, KIAA0825, TBC1D3, RET, PLA2G4A, SLC38A11, PRRC2C, BRDT, NSG2, VPS37A, OR52E4, ZNF782, DIP2C-AS1, ERC1,
NPAS3, NDUFB10P2, NUTM2HP, MTND1P36, DDX3P1, RP11-1070B7.1, RPTOR, SCN8A, MUC4, KCNT1, PPARGC1A, FNDC1, RPH3AL, MKRN5P, ESRRG, TMEM132D, MTATP6P1, MUC13, CD99L2, MTND2P28, MIA3, KRTAP10-13P, DUSP4, NEFL, ASCL1,
KIF16B, SLC16A4, KRTAP10-12, PCDHA6, FAM167A, SLC45A4, SETBP1, MTCO1P28, AC069513.1, CPE, ATP1B1, PDIA2, ASTN2, ARSL, ANKRD17, ABCC8, RP3-407E4.2, AC090498.1, LTBR, UNC13A, OR52E5, PLEKHG2, RP11-365D9.1, PARM1, SLC9C2,
NCOA6, SMOC1, BDP1, KIAA1549, AC109486.1, DYNC2I1, RP11-419C19.3, RP11-46B11.2, SIPA1L3, SMARCC2, FOXJ3, B3GALT2, RAD50, KMT2D, CMIP, PLEKHA6, MTND2P2, SOHLH1, PDCD6IPP1, RIMS2, TBC1D1, ST18, AC012513.4, DDC, ASH1L,
TMX4, GOLGA4, AC023283.1, ATXN2, IGHD, RAP1GAP, EP400, RP11-231C14.4, ZNF710, MED13L, ARID1A, FGL1, GCNT3, MT-ND4, RP3-407E4.3, TNP2, ARFGEF3, RP11-299H22.4, DNAJC12, CEACAM5, POU3F3, CHL1, CACNA1H, SCARB1, CHD6,
CHML, SULF1, ATRX, ERN2, TSKU, BAZ2B, RP11-274B21.1, LPIN2, PROX1, RP11-438F14.10, BOD1L1, WNK1, RP11-512F24.1, DDRGK1, SYT13, LGR4, IGKV3D-15, SMG1P7, BPTF, SHTN1, MAP7, WNT4, PGD, MT-ND4L, UGDH,
GABRB3, MAML3, DNAJC22, ADGRG2, XPR1, PMM2, GSG1L2, LRRFIP1P1, RP11-417J1.3, SPINK9, ITGA11, CACNA2D3, LONRF2, IGF1R, TENM3, CNMD, MTATP6P15, NRCAM, CHD7, AKR1C3, AKR7A3, WDR72, NQO1, RGS7, FAM193A,
OR51Q1, CREB3L2, UBAP2L, SFT2D2, HNF1A, RP13-213K19.1, GPX2, ZFHX2, AC112229.1, DNAH14, FANCC, PCDHAC1, GABRB2, MTATP6P19, ZNF254, CNKSR3, MXRA5, NIPA1, FGD6, MT-ND3, IRS2, PCCA, RRBP1, STMN2, RAB3C,
QRSL1P1, ZNF618, TANC2, GRIN2D, SRC, ALDH3A2, PLBD2, GSE1, PTPN3, PFN1P2, PTMS, ARHGAP5, AKR1B10, NEFM, AP3B1, ATP2A2, AKAP9, OR52N1, RERE, GALC, AKR1B10P1, HMGB3, ANXA13, AC009060.1, DPP10,
MT-ND2, ABCC3, PNN, TRAPPC9, TACC2, UBN2, BCAN, GOLM1, HNRNPA1P14, PPP2R2C, ZSCAN31, ALOX12P2, ZNF609, PRR12, CTD-2258A20.3, ONECUT1, COL5A2, NR0B1, COL10A1, RP11-404K5.2, SERPINE2, CPLX2, NCOR2, SRXN1, CNTN1
